Gene set: MP_ABNORMAL_EMBRYONIC_ERYTHROPOIESIS
Species: Mus musculus
Database: MSigDB 2026.2.Mm, Mammalian Phenotype Ontology
Description: anomaly in the development of primarily large, nucleated erythroblasts occurring in blood islands in the yolk sac, generally occurs from E7-E11 in the mouse and through 10 weeks in humans
Exact source: MP:0004229

Members (27):
Adar Jak2 Brd1 Pofut2 Socs3 Zfp36l1 Ddrgk1 Rpl38 Med24 Tal1 Tgfb1 Alas2 Gata1 Cdx1 Rnh1 Cdx4 Tfrc Tmod3 Elp1 Ebp Erg Etv2 Myc Myb Ldb1
Zfpm1 Gfi1b
